synaptic membrane
Mus musculus, Gene Ontology annotations

A specialized area of membrane on either the presynaptic or the postsynaptic side of a synapse, the junction between a nerve fiber of one neuron and another neuron or muscle fiber or glial cell.

Identifier: GO:0097060
Parent terms: is a plasma membrane region; part of synapse
Child terms with annotated genes: dendritic spine membrane (23); presynaptic membrane (277); postsynaptic membrane (418); presynaptic active zone membrane (76); presynaptic endocytic zone membrane (13); postsynaptic endocytic zone membrane (2); extrinsic component of synaptic membrane (39); postsynaptic specialization membrane (212)
Aspect: cellular component
Further genes annotated only to more specific terms: 496
Evidence codes: EXP inferred from experiment; IBA biological aspect of ancestor; IDA direct assay; IEA electronic annotation; IEP expression pattern; IGI genetic interaction; IMP mutant phenotype; ISO sequence orthology; ISS sequence or structural similarity

Genes annotated directly (46):
- Grin2b (glutamate receptor, ionotropic, NMDA2B (epsilon 2)): located in, IDA (part of cell surface) PMID:26609151; ISO
- Itga3 (integrin alpha 3): located in, IDA (part of hippocampal neuron) PMID:23595732
- Palm (paralemmin): is active in, IBA
- Tmem240 (transmembrane protein 240): is active in, IBA | located in, IDA PMID:22645316
- Slc1a7 (solute carrier family 1 (glutamate transporter), member 7): located in, EXP PMID:16973698; IEA
- Gria2 (glutamate receptor, ionotropic, AMPA2 (alpha 2)): located in, IDA PMID:25218043; ISO
- Dlg1 (discs large MAGUK scaffold protein 1): located in, IDA PMID:23676497; IEA; ISO
- Olfm1 (olfactomedin 1): located in, IDA PMID:25218043
- Synj1 (synaptojanin 1): located in, ISS (part of retina; part of brain); ISO
- Gphn (gephyrin): located in, IDA PMID:25025157; IEA; ISO
- Atg9a (autophagy related 9A): is active in, IDA (part of hippocampal formation) PMID:36709207; IMP (part of hippocampal formation) PMID:36709207
- Pde2a (phosphodiesterase 2A, cGMP-stimulated): is active in, IBA | located in, ISO
- Dgki (diacylglycerol kinase, iota): located in, ISS; IEA; ISO PMID:21119615
- Nipsnap1 (nipsnap homolog 1): is active in, IDA (part of spinal cord) PMID:22311985
- Itgb3 (integrin beta 3): is active in, IDA (part of glutamatergic synapse; part of hippocampal formation) PMID:16467530; IEP (part of glutamatergic synapse; part of hippocampal formation) PMID:16467530
- Sorcs3 (sortilin-related VPS10 domain containing receptor 3): located in, EXP PMID:24069373; IEA
- Ninj1 (ninjurin 1): located in, IEA | part of, IDA PMID:27815839
- Srpx2 (sushi-repeat-containing protein, X-linked 2): located in, ISS; ISO; IEA
- Olfm2 (olfactomedin 2): located in, IDA PMID:25218043
- Flrt3 (fibronectin leucine rich transmembrane protein 3): located in, ISS; ISO; IEA
- Ncam2 (neural cell adhesion molecule 2): is active in, IDA PMID:26611261
- Hip1r (huntingtin interacting protein 1 related): located in, ISS PMID:12650982
- Lrp4 (low density lipoprotein receptor-related protein 4): located in, ISS; ISO; IEA
- Rims4 (regulating synaptic membrane exocytosis 4): located in, IDA PMID:20452978
- Dlg4 (discs large MAGUK scaffold protein 4): located in, IDA (part of hippocampal neuron) PMID:23595732; ISO; IEA
- Nptn (neuroplastin): is active in, ISO | located in, ISO
- Rala (Ras like proto-oncogene A): is active in, ISO; IEA
- Gria1 (glutamate receptor, ionotropic, AMPA1 (alpha 1)): located in, IDA PMID:23676497; ISO
- Ptpra (protein tyrosine phosphatase receptor type A): is active in, IDA (part of brain) PMID:16899073; IEP (part of brain) PMID:16899073
- Cdh8 (cadherin 8): is active in, IDA (part of glutamatergic synapse; part of cerebral cortex) PMID:25158904; IDA (part of glutamatergic synapse; part of striatum) PMID:25158904
- Akap9 (A kinase anchor protein 9): is active in, IBA | located in, ISO
- Pnoc (prepronociceptin): is active in, IGI with Nipsnap1 (part of spinal cord) PMID:22311985; IBA
- Itgb1 (integrin beta 1 (fibronectin receptor beta)): is active in, IDA (part of glutamatergic synapse; part of hippocampal formation) PMID:16467530 | located in, IDA (part of hippocampal neuron) PMID:22357865
- Ghsr (growth hormone secretagogue receptor): is active in, ISO; IEA
- Syde1 (synapse defective 1, Rho GTPase, homolog 1 (C. elegans)): is active in, IBA | located in, IDA PMID:23791195
- Cspg5 (chondroitin sulfate proteoglycan 5): located in, EXP PMID:21183079; IEA
- Oprl1 (opioid receptor-like 1): is active in, IGI with Pnoc PMID:19448152
- Grin2a (glutamate receptor, ionotropic, NMDA2A (epsilon 1)): located in, IDA (part of cell surface) PMID:26609151; ISO
- Prkcg (protein kinase C, gamma): located in, IDA PMID:18473171; ISO; IEA
- Adam10 (a disintegrin and metallopeptidase domain 10): is active in, IBA | located in, IDA PMID:23676497; IEA; ISO
- Gabrg3 (gamma-aminobutyric acid type A receptor, subunit gamma 3): is active in, IDA (part of GABA-ergic synapse; part of dorsal plus ventral thalamus) PMID:10536013
- Cadm1 (cell adhesion molecule 1): located in, EXP PMID:20739279; EXP PMID:23209303; IEA
- Itgb5 (integrin beta 5): is active in, IDA (part of glutamatergic synapse; part of hippocampal formation) PMID:16467530; IEP (part of glutamatergic synapse; part of hippocampal formation) PMID:16467530
- Ano6 (anoctamin 6): is active in, IDA (part of cholinergic synapse; part of spinal cord) PMID:32101737
- Chrna6 (cholinergic receptor, nicotinic, alpha polypeptide 6): located in, EXP PMID:12944511; EXP PMID:21325521; EXP PMID:22836257; IEA; 1 more
- Grin1 (glutamate receptor, ionotropic, NMDA1 (zeta 1)): located in, IDA PMID:26041915; EXP PMID:36058615; IEA; ISO

Genes annotated directly: located in, ISO; IEA (9):
- Cryab (crystallin, alpha B)
- Cfl1 (cofilin 1, non-muscle)
- Gabbr1 (gamma-aminobutyric acid type B receptor subunit 1)
- Grin3a (glutamate receptor ionotropic, NMDA3A)
- Napa (N-ethylmaleimide sensitive fusion protein attachment protein alpha)
- Eno2 (enolase 2, gamma neuronal)
- Ncstn (nicastrin)
- Mtmr2 (myotubularin related protein 2)
- Psen1 (presenilin 1)

Genes annotated directly: located in, ISO (20):
- Aph1a (aph1 homolog A, gamma secretase subunit)
- Epb41l1 (erythrocyte membrane protein band 4.1 like 1)
- Nt5e (5' nucleotidase, ecto)
- Bcan (brevican)
- Eno1 (enolase 1, alpha non-neuron)
- Htt (huntingtin)
- Baiap2 (brain-specific angiogenesis inhibitor 1-associated protein 2)
- Unc13a (unc-13 homolog A)
- Src (src proto-oncogene, non-receptor tyrosine kinase)
- Cask (calcium/calmodulin dependent serine protein kinase)
- Grip1 (glutamate receptor interacting protein 1)
- Entpd1 (ectonucleoside triphosphate diphosphohydrolase 1)
- Cntnap2 (contactin associated protein-like 2)
- Ndufs7 (NADH:ubiquinone oxidoreductase core subunit S7)
- Bsn (bassoon)
- Itpr1 (inositol 1,4,5-trisphosphate receptor 1)
- Ptpn5 (protein tyrosine phosphatase, non-receptor type 5)
- Unc13b (unc-13 homolog B)
- Cpe (carboxypeptidase E)
- Psen2 (presenilin 2)

Genes annotated directly: located in, ISS; IEA (4):
- Chrna2 (cholinergic receptor nicotinic alpha 2 subunit)
- Chrna5 (cholinergic receptor, nicotinic, alpha polypeptide 5)
- Chrnb3 (cholinergic receptor, nicotinic, beta polypeptide 3)
- Chrnb4 (cholinergic receptor, nicotinic, beta polypeptide 4)

Genes annotated directly: located in, ISS; IEA; ISO (5):
Chrnb2, Kcnk1, Nlgn1, Slc6a7, Slc9a5

Genes annotated directly: located in, IEA (10):
Glra1, Glra4, Chrna4, Chrna10, Lrtm2, Chrna3, Chrna9, Glra2, Grik1, Glra3

Genes annotated directly: is active in, ISO (11):
Ramp1 Egfr Syt6 Anxa1 Slc2a3 Acp4 Cadm4 Rap2a Pcdh9 Syt3 Lingo2

Shown not to apply (1):
- Kif1b (kinesin family member 1B): located in, IDA PMID:11389829
